PMC3428949-supp Jem.20120910 JEM 20120910 sm.pdf-15-PRDM9 PRDM9
Homo sapiens, Enrichr library Rummagene transcription factors

Study: PMC3428949
Set type: gene sets mined from supplementary tables of open-access papers
Resource: https://rummagene.com/

Genes (13):
- ADGRV1 (adhesion G protein-coupled receptor V1)
- CMYA5 (cardiomyopathy associated 5)
- CSF1R (colony stimulating factor 1 receptor)
- LECT2 (leukocyte cell derived chemotaxin 2)
- PCDHB11 (protocadherin beta 11)
- PCDHB12 (protocadherin beta 12)
- PCDHGB4 (protocadherin gamma subfamily B, 4)
- PCDHGB5 (protocadherin gamma subfamily B, 5)
- PCDHGC4 (protocadherin gamma subfamily C, 4)
- PRDM7 (PR/SET domain 7)
- PRDM9 (PR/SET domain 9)
- SGTB (small glutamine rich tetratricopeptide repeat co-chaperone beta)
- SPINK5 (serine peptidase inhibitor Kazal type 5)
